# Galloway-Mowat syndrome 2

Organism: Xenopus tropicalis
Source: Alliance of Genome Resources disease annotations
Evidence codes: IEA electronic annotation

A Galloway-Mowat syndrome that has material basis in hemizygous mutation in the LAGE3 gene on chromosome Xq28.

Associated genes (1):
- lage3 (L antigen family member 3): implicated via orthology, IEA based on LAGE3 (Hsa)

Identifier: DOID:0080244
Synonyms: Galloway-Mowat syndrome 2, X-linked; GAMOS2; LAGE3-RELATED CONDITION
Parent terms: is a X-linked recessive disease; is a Galloway-Mowat syndrome
